bird fancier's lung
Homo sapiens, Harmonizome dataset DISEASES Text-mining Gene-Disease Association Evidence Scores

An extrinsic allergic alveolitis which is caused by inhalation of antigens from avian excreta. The disease has_symptom abrupt onset of dyspnea, has_symptom cough, has_symptom malaise, and has_symptom fever, after exposure to antigen. (Human Disease Ontology, DOID_13891)

Set type: disease
Association: gene-disease associations from automated text-mining of biomedical literature
Measurement: association by text-mining

Genes (14):
MUC3A, CD4, CD79A, MUC1, HLA-DRB1, SFTPD, OAT, CCL17, LTA, MUC2, CXCR3, IL2RA, CXCL10, ELANE
